Hidradenitis Suppurativa
Homo sapiens, DisGeNET, all sources

UMLS: C0162836
Class: Disease or Syndrome

Score 0.3 or more (7):
- NCSTN (nicastrin)
- PSENEN (presenilin enhancer, gamma-secretase subunit)
- NLRP3 (NLR family pyrin domain containing 3)
- MEFV (MEFV innate immunity regulator, pyrin)
- GJB2 (gap junction protein beta 2)
- PSTPIP1 (proline-serine-threonine phosphatase interacting protein 1)
- NOD2 (nucleotide binding oligomerization domain containing 2)

Score 0.1 to 0.3 (5):
PSEN1, IL17A, TNF, HYOU1, KDF1

Score below 0.1, mostly text-mined (70):
- IL1B (interleukin 1 beta)
- IL1A (interleukin 1 alpha)
- CRP (C-reactive protein)
- IFNG (interferon gamma)
- IL23A (interleukin 23 subunit alpha)
- IL10 (interleukin 10)
- IL22 (interleukin 22)
- GLI3 (GLI family zinc finger 3)
- IL6 (interleukin 6)
- CXCL8 (C-X-C motif chemokine ligand 8)
- IL13 (interleukin 13)
- PAPPA (pappalysin 1)
- IL36RN (interleukin 36 receptor antagonist)
- IL37 (interleukin 37)
- IL17B (interleukin 17B)
- IL20 (interleukin 20)
- DCD (dermcidin)
- ADM (adrenomedullin)
- ANXA5 (annexin A5)
- BCL2 (BCL2 apoptosis regulator)
- CAMP (cathelicidin antimicrobial peptide)
- MS4A1 (membrane spanning 4-domains A1)
- CD27 (CD27 molecule)
- CHI3L1 (chitinase 3 like 1)
- CTNNB1 (catenin beta 1)
- CTNND1 (catenin delta 1)
- EPHB2 (EPH receptor B2)
- ERBB4 (erb-b2 receptor tyrosine kinase 4)
- HLA-A (major histocompatibility complex, class I, A)
- HLA-DRB1 (major histocompatibility complex, class II, DR beta 1)
- IDH1 (isocitrate dehydrogenase (NADP(+)) 1)
- IDH2 (isocitrate dehydrogenase (NADP(+)) 2)
- IDH3B (isocitrate dehydrogenase (NAD(+)) 3 non-catalytic subunit beta)
- IFNA1 (interferon alpha 1)
- IFNA13 (interferon alpha 13)
- IL12RB1 (interleukin 12 receptor subunit beta 1)
- ITGAL (integrin subunit alpha L)
- ITGB2 (integrin subunit beta 2)
- KLRB1 (killer cell lectin like receptor B1)
- LCN2 (lipocalin 2)
- CYP4F3 (cytochrome P450 family 4 subfamily F member 3)
- NHS (NHS actin remodeling regulator)
- P2RX7 (purinergic receptor P2X 7)
- PDE4A (phosphodiesterase 4A)
- SAA1 (serum amyloid A1)
- SAA2 (serum amyloid A2)
- SULT1E1 (sulfotransferase family 1E member 1)
- TARBP2 (TARBP2 subunit of RISC loading complex)
- TGFB1 (transforming growth factor beta 1)
- TIE1 (tyrosine kinase with immunoglobulin like and EGF like domains 1)
- TLR4 (toll like receptor 4)
- IL36R (interleukin 36 receptor)
- IL32 (interleukin 32)
- ADIPOQ (adiponectin, C1Q and collagen domain containing)
- YME1L1 (YME1 like 1 ATPase)
- AGO1 (argonaute RISC component 1)
- ACAD8 (acyl-CoA dehydrogenase family member 8)
- SND1 (staphylococcal nuclease and tudor domain containing 1)
- AGO2 (argonaute RISC catalytic component 2)
- C5AR2 (complement C5a receptor 2)
- SULT1B1 (sulfotransferase family 1B member 1)
- KRT20 (keratin 20)
- IL26 (interleukin 26)
- RETN (resistin)
- ELOVL7 (ELOVL fatty acid elongase 7)
- IL38 (interleukin 38)
- MTDH (metadherin)
- RBM45 (RNA binding motif protein 45)
- TET3 (tet methylcytosine dioxygenase 3)
- MIR21 (microRNA 21)
